Organism: Homo sapiens
Source: Harmonizome dataset DisGeNET Gene-Phenotype Associations
Set type: phenotype
Association: gene-phenotype associations curated from genetic association studies
Measurement: genetic association by data aggregation from genome-wide association and other genetic association studies

Genes (7):
EP300, POLR3A, PTCH1, PTCH2, PTPN11, RUNX2, SUFU

Gene list: Parietal Bossing
Parietal bossing is a marked prominence in the parietal region. (Human Phenotype Ontology, HP_0000242)
Link: https://www.disgenet.org/browser/0/1/0/C1857126
